Organism: Homo sapiens
Source: Gene Ontology annotations
Aspect: cellular component
Evidence codes: IEA electronic annotation; ISS sequence or structural similarity

Genes annotated directly (2):
- TPPP (tubulin polymerization promoting protein): located in, ISS; IEA
- ZDHHC17 (zDHHC palmitoyltransferase 17): is active in, IEA

Genes annotated directly: located in, ISS (5):
- FAM234B (family with sequence similarity 234 member B)
- GLG1 (golgi glycoprotein 1)
- LRP1 (LDL receptor related protein 1)
- MYO18A (myosin XVIIIA)
- TM9SF2 (transmembrane 9 superfamily member 2)

GO term: postsynaptic Golgi apparatus
The network of the Golgi apparatus structures located within the postsynapse.
Identifier: GO:0150051
Parent terms: is a Golgi apparatus; part of postsynapse
